Gene class: Skeletal muscle - Endothelial cells (cell type enriched in tissue)
Species: Homo sapiens
Database: Human Protein Atlas

Genes (390):
RAPGEF5 LPCAT2 IKBIP PCDHGA9 SHE SULT1C4 S1PR1 SLC52A3 TUG1 TSPAN13 PDGFRB FAM162B MLKL HLA-E SLC1A1 ETNK1 PTBP3 TMEM123 SLC35G2 LRCH2 OSMR DEPP1 ZNF670 VPS54 ORAI2
PARP14 AQP1 HDAC7 CYYR1 TDRP PHC3 EVA1C TGIF2 GJC1 CLEC14A ITPRIP GPRIN3 TRIB2 MCTP1 AHR EDN1 FAM89A CLSTN3 YTHDC1 SIPA1L2 MAPK8IP3 SMC5 TEK MRTFB KIFC3
KL PLEKHA7 KDSR H3-3B ABCD4 ADGRF5 CMTM8 LRRC8C IFITM1 FLT4 BACE2 ANGPT2 GCA PRKD2 FGF2 KCTD12 GIMAP8 NOD1 FAM124B SPNS2 LY6E LRRC70 ITGA6 ADCY4 CPNE8
PKN3 SBF2 SHROOM4 ZNF366 PCDH1 GIMAP5 ENPP2 NECTIN2 ARHGEF15 EML4 LDB2 PDE1B SPHK1 DYRK3 ATL3 EFCAB13 NR5A2 FLI1 ACKR1 TMEM255B PAG1 NOTCH1 APOL3 APOL1 CGAS
ELF4 PELI1 SULF2 ELK3 GIMAP1 RIPK3 LGALS3 SPAG1 IL18BP SESTD1 ETS1 IL3RA ST6GALNAC3 PARP12 ICA1 TRPM6 VWF MECOM SCAF11 CFAP97 LY75 DGKH FCHO2 B2M BMX
ZKSCAN8 EPAS1 AFDN FCHSD2 LHX6 SWAP70 PRKCH KLF7 LIPA SLC35F2 BMAL2 ARL5B DICER1 DPYD CASP4 CTTNBP2NL ADGRL4 GRAP ARL6IP1 SRGAP2C HLA-C CPLX1 NOSTRIN ZNF136 ASRGL1
ROCK1 NFE2L3 SMAGP CHSY1 PSMB8 PECAM1 MMRN2 BTG3 PROS1 RNF145 RAPGEF4 TNFRSF1B CSNK1E CARD10 IFI16 TBC1D9 SNRK PCDHGB7 ASAP1 LIN7A STX11 ZNF385D SREK1 CDK17 EMP2
PTPRK NEDD9 PDE2A IRF9 TWF1 UBXN7 TNFRSF10A STX6 NKTR TLL1 UTRN SHANK3 INPP5D MSN SH2D3C NLRP1 CD93 CHST2 CADPS2 TAP2 ARL13B SGIP1 PTPN12 ELOVL6 YES1
SEC24D CHN1 MANSC1 KDR LGALS8 ACER2 SEMA6B TMTC2 CASP10 ADGRG1 PLSCR1 SRGN DGKE SH3BGRL2 RAMP3 WDR76 A2M EIF5A2 NRAS PIK3C2A KANK3 ZNF548 TRPC4 COL4A2 PNP
PPARG NOL4L F8 PCDH17 PGM3 DPYSL2 SLC9B2 CXorf38 PDE8A PEAR1 KMT2E PXDN ZNF529 NOVA2 ATP11C SHPK TBC1D30 RIPOR1 BMP6 WWTR1 MPZL2 BRWD3 SLC30A7 FAM110D FAM91A1
SLC39A8 ZNF792 PRKAA1 EPS8 CSGALNACT1 ZNF431 MAP3K5 PAPSS2 SPRY1 CMIP YWHAQ CCL14 RAB27A JCAD SEPTIN2 CMTM6 DOC2B GSDMD GIMAP7 MRE11 RAB43 RBMS3 ZDHHC17 PCDH19 TMPO
RCN1 MYO5C MYO1B HIF1A FLVCR1 SP110 PLVAP VAMP4 IFIT5 DIPK2B PTPRB TMEM273 IL4R ITGA1 SNTG2 PLEKHO2 MPZL3 GIMAP2 CAND1 LRRC1 FKBP1A LRCH1 CFI SPARCL1 HOXB7
SHROOM2 ARGLU1 MTHFD1L EGFL7 PGRMC1 HERC5 IFITM2 WDR11 C2CD2 THSD7A FRMD4A CLIC2 TNFRSF10B LRATD2 TACR1 IGFBP4 RAB2B ELOVL7 ACER3 TMEM87B ANKRD13A STON1 ESAM STEAP4 CLEC1A
SOCS2 CCDC85A ICAM1 KLHL5 RAB3C IL13RA1 STOM TANC1 PXDC1 ZNF160 ODF2L PITPNC1 ELOVL5 PLEKHG1 GNB4 IFITM3 BTG1 ACSL5 PCDHGB6 F11R SINHCAF TMEM44 ZNF430 HACE1 GIMAP4
KCTD10 DOCK1 DOCK9 FGD5 REEP3 IST1 DSG2 PML ERG MYO6 ARHGAP31 RASGRF2 EPB41L4A ZNF26 MYCT1 CTDSPL2 FZD6 ROBO4 SPATA6L EHD4 GPR160 FKBP11 ZNF333 PCDHB15 SP100
RBMS2 ARAP2 ICAM2 TUSC3 ITPR2 NOTCH4 TMOD3 CLIC4 BMPR2 GNAI2 ZNF562 LRRC32 PDIA5 HHEX SPRED2
